Organism: Homo sapiens
Source: Harmonizome dataset DepMap CRISPR Gene Dependency
Set type: cell line
Association: gene-cell line associations by sensitivity of cell line to gene knockdown
Measurement: relative cell proliferation

Genes (687):
XPC, GSN, PAPSS2, RIMS3, SLC9B2, PTPRR, IL17RE, CCDC24, C11orf16, DCAF11, RAB39A, PKNOX1, NPAS1, TLX2, GCM2, RNF144B, KBTBD13, GC, C5orf22, USP11, IDH3G, CPN2, C1orf226, HYLS1, ABCC9,
FXYD1, HSD17B3, OR2A5, ST3GAL3, VAT1L, MUSK, SLC4A11, PAX2, DENND11, TPRX1, CCNJL, PRKD3, ACCS, IFT56, FGF21, ZKSCAN7, EIF5A2, TMUB2, DMRT2, CFAP100, WFDC3, STOX2, ELOVL3, MAPK11, SIGLEC12,
AKR1A1, IQCC, FOXD2, VWA5A, CXCR4, CLDND1, PPARD, SAXO1, SLC24A4, OSBPL7, IRF2, CAPN2, CDH12, MREG, ABLIM2, MORN4, C2CD4B, PRKCG, ZNFX1, RIOX2, TMEM60, ANKRD53, GNAI2, C1orf216, LMCD1,
TTC31, ATP2A3, LOXHD1, B3GALT6, PSG3, CES2, ZBED2, CD164L2, TRANK1, DNMBP, TSR3, ZNF362, TAAR6, AGAP3, ATRAID, JOSD2, LYPD5, FMNL1, ZNF232, SPEF1, GABRG3, OR2B6, OR2A12, SLC26A11, CTH,
OMD, NME8, SLC24A1, KIAA1614, FAH, ANKRD13D, NIM1K, NPY2R, SLC17A4, PNPLA2, ZNF836, MRGPRX1, NECAB3, KRT76, LMBR1, MUL1, PLOD1, CCL19, GTF2H5, HHIPL1, LCE2D, SLC10A4, TAGLN, SMAD3, IL20RB,
MYLK4, SCAMP3, TRIO, GASK1A, RBBP8NL, PTTG1IP, MYLK2, SMARCD3, TRNP1, DCC, IFNLR1, NPHP1, MINK1, RAD54L2, BLCAP, NEURL4, ALOXE3, THEM5, NFKB2, CEP120, TSPYL1, SULT1B1, UBASH3B, BBS9, OR13J1,
MTFR1L, LHCGR, FITM1, CASKIN1, CYP3A4, INSM2, ZNF18, CCRL2, TTC9C, VSNL1, RAPGEF3, FAM181A, TMOD1, LRRC10, OR2A2, ELN, ZNF337, PDZD7, TMBIM4, KLF8, AIM2, KLK6, CMTM2, DCBLD2, BSDC1,
PKD2L1, BFSP2, KCNK2, LILRB2, SOSTDC1, ASL, CFAP45, ACCSL, STPG3, KLHDC3, EFEMP1, VRK2, KCTD8, SORCS2, NPM3, RAB29, ZNF483, CCNI2, HMGXB3, ZNF436, NR1H4, MFHAS1, COL8A1, STK32B, CASP14,
TMEM144, MYO7A, SPEG, TMEM72, GLRA1, APOA1, LALBA, NCMAP, SPATA46, SAP25, TESK1, HID1, DOCK7, PTPRN, COX4I2, USP16, CIMIP1, TMEM74, TFPT, ITGB8, CAPZA3, OXGR1, ORAI2, DYNC1LI2, TMEM253,
RAB12, RHPN2, TIRAP, FRS3, BEND3, POPDC3, HSPA2, FXYD3, THTPA, TMEM175, FAM110D, MX1, CADM4, GOT1, EDF1, CES4A, GFPT2, CAPRIN1, P2RY1, HIF1A, AP5S1, TMEM222, C10orf120, MYL11, FAM222B,
CYP1A1, XYLT1, PRRG2, SBK2, MARCHF8, MCPH1, DHX34, GALK1, HAO1, PNOC, ZNF80, CCL27, WBP4, SSPN, SPINK7, SMURF2, TMEM35A, TBC1D19, ANKRD9, ZNRF2, FAM149B1, KLK5, MCTP1, GUCY2F, CYP26C1,
LRFN2, FETUB, YPEL3, SERPINI1, RNF185, PLAC8L1, SLC25A4, ZIC3, FAM20B, GPX7, NYAP2, STARD3, PGPEP1L, ZNF346, RBL1, KHSRP, GCNT3, SIX2, TMED1, NWD1, CHUK, FAM91A1, OCRL, TMEM14B, FGFR1,
TUBA1A, ABHD1, ACTA2, DPEP3, C1orf198, STMN3, GANC, ADAMTS15, IL22, RCE1, RTP5, LOXL1, MGAT3, MKRN3, KIAA0319, CMSS1, DIO2, NXPH3, DRD4, S100A16, KIAA1191, FBXL7, NUP42, DNMT3B, SPMAP1,
BMX, NUDT11, PLCXD2, GIMAP8, PSME3, TAS2R60, LGI1, NAPB, OR51S1, ZSCAN2, RASIP1, OBSCN, FOXE3, CIMAP2, GPC1, ATRX, CEP295, FBXO3, KDM5B, FOXN4, EPS8L2, ASGR1, TRAPPC9, PLSCR5, ING5,
FBXO30, PLD2, LY6G5C, TPTE2, FGF10, TSHZ3, CTSC, PLSCR4, TDP2, WFDC6, COL4A5, TMEM39A, HIVEP3, ADGRB2, ARID3C, UNC119, GPR45, MIEF2, ZNF606, SLC26A5, IDH3B, MAPK8IP1, MNMIP1, TMT1B, PLP1,
IQCH, IKBKB, HHATL, FBXW9, PMEPA1, PCDHAC1, BCDIN3D, SERTAD1, KDM4B, LRAT, TDRD1, SDCBP, CCDC74B, CEP135, FAIM2, CCDC85A, SCYL2, MC5R, PLPP3, MRNIP, DPPA5, CORO1C, KMT2B, VIL1, USH1C,
LDLRAD1, WNT5A, OTUB1, NPDC1, MICU2, CTDSPL, VPS39, POF1B, RFFL, ADCY3, SGIP1, CRYZ, OR8A1, ITK, WNT16, KCNJ2, RDM1, ASPRV1, RCCD1, ALG8, ZC3H7A, B3GAT3, GDPD2, ZDHHC15, CEP131,
P2RY4, CHRM2, B4GALT2, KRT7, ZNF687, TCEANC2, MAGI2, NPY5R, CSF1R, UCN2, CLIC4, TACR1, EDA, NDEL1, ADRA1B, MEMO1, PNLIPRP1, RELL2, TNFAIP8, TGFBR3, OR5K4, CKAP4, SLC9A1, ACBD4, CARD10,
TGM1, DNASE1, GPAT2, PTCHD1, AKAP1, ZNF789, AP3M2, CSF2, PDE4C, POLN, EXTL1, HOMER3, GPR19, KLC4, RAP1GAP2, VSX2, EXTL3, PRRC1, KRT33A, CCDC158, SERPINE1, SH3TC1, C2orf78, SLC6A8, NLGN3,
KCNK6, SMPD4, ZBTB48, LYRM9, PDZD2, BDNF, AKIP1, ABCB10, RSAD2, KLHL11, EXT2, GPAT3, CNR2, CD34, CRYBA1, WASL, HCRTR1, SYT7, RAD54L, ADIRF, ACSM6, IER3IP1, GABRB2, C6orf141, ANXA7,
CABP4, ZCCHC10, SEMA4G, TANC1, CCDC28B, GALNTL5, PPP1R1C, LEO1, PLIN2, SLC2A4, IL12RB2, C6orf47, CDV3, BEND2, PTPN1, TACO1, LBX2, PPARGC1B, PDLIM2, TPM2, ST8SIA2, EXT1, FAM168B, RSPO3, PLEKHM3,
ANKRD52, GNB5, ARHGAP26, UBE2E1, GDF3, NIPA2, ZBTB5, DCDC2B, ZNF443, FBXO48, TEAD3, IL17RC, KCNJ4, PTPRU, S100PBP, TWF1, GRK7, IFT27, ZNF280B, ATF3, TTC17, CIAO2A, TOR1AIP2, CCL17, TMEM69,
RNF6, CACNB1, MBTD1, TEX15, LCA5L, ATG16L2, SVEP1, PBX4, VIP, GRAMD4, CACNB4, RSAD1, LRRC40, MED23, UCP1, GAD1, POC1A, DCPS, OFD1, MSMP, OTOS, CDHR1, ZNF174, BAIAP2L1, EEPD1,
SCN10A, NUDT17, THRA, KDF1, SPATS1, G3BP1, ZFP41, CEP112, PCSK1N, SP5, SLURP1, CFDP1, NMUR2, FAM174C, FAM8A1, EZH2, SORBS1, PSMF1, TOMM5, TCTN3, HFE, CNGB3, FAM167B, GRN, ARHGAP17,
ZBTB7B, NAA11, PSPN, CBX6, PCDHB5, SNRPA, GCAT, GPR162, PUS10, DIPK1C, BPIFB2, POU5F2, H1-2, MMD, DELE1, PPEF1, ZYG11B, SPOCD1, TNFSF14, B3GNT3, APOC2, PMM2, NYNRIN, CYTH3, VPS36,
POR, TMEM40, SP2, ADM, C19orf12, SLC9A8, NOXO1, ADGRG4, ERCC5, RAB31, THBD, USP1, SLC29A3, AVPR1A, QTMAN, EGR4, PTGDR2, PCOLCE2, XYLT2, LIN37, SLC6A12, GATAD2A, HUS1B, FFAR4, NAB2,
GSDME, SPECC1L, PIGU, ZMIZ2, KLHDC8B, DAAM1, PTOV1, LSM1, HNMT, SLC35B2, ITGA7, RHCG, IL21R, CYLC2, LRCH3, PPP1R3B, ACP7, STH, TEAD1, GABRR2, AOPEP, SELENOP, CXCL1, EVA1A, CYP4Z1,
DTX4, ASS1, UGT2A1, MTNR1B, ERBIN, TMEM214, HOXA9, SLIT2, NCOR1, NBR1, GABRA3, BANF2

Set: MERO14
Pleural Mesothelioma, Epithelioid Type cell line (Cancer Dependency Map)
Link: https://depmap.org/portal/cell_line/ACH-001555
